Organism: Homo sapiens
Source: Rat Genome Database disease ontology annotations
Evidence codes: IAGP association of genotype and phenotype

Genes annotated directly (1):
- TMTC4 (transmembrane O-mannosyltransferase targeting cadherins 4): IAGP from ClinVar PMID:24375697

Disease: Worster-Drought Syndrome
Identifier: DOID:9007853
Synonyms: Congenital suprabulbar paresis
Parent terms: is a Sturge-Weber syndrome; is a intellectual disability; is a syndrome; is a progressive bulbar palsy; is a Dysarthria
